Organism: Homo sapiens
Source: DIANA-TarBase v9

Targets supported by Luciferase Reporter Assay (2):
CDKN1A, IGF2R

Targets supported by PAR-CLIP (33):
- NUP58 (nucleoporin 58)
- KMT2D (lysine methyltransferase 2D)
- FAF2 (Fas associated factor family member 2)
- TUBB (tubulin beta class I)
- TXNDC5 (thioredoxin domain containing 5)
- ZNF622 (zinc finger protein 622)
- NSD1 (nuclear receptor binding SET domain protein 1)
- ATXN1 (ataxin 1)
- SMARCA5 (SNF2 related chromatin remodeling ATPase 5)
- RHOU (ras homolog family member U)
- KIAA0930 (KIAA0930)
- WASF1 (WASP family member 1)
- TM9SF3 (transmembrane 9 superfamily member 3)
- CACNA1I (calcium voltage-gated channel subunit alpha1 I)
- RIC8B (RIC8 guanine nucleotide exchange factor B)
- UBE2S (ubiquitin conjugating enzyme E2 S)
- YRDC (yrdC N6-threonylcarbamoyltransferase domain containing)
- YAP1 (Yes1 associated transcriptional regulator)
- HNRNPR (heterogeneous nuclear ribonucleoprotein R)
- ERO1A (endoplasmic reticulum oxidoreductase 1 alpha)
- EXOC8 (exocyst complex component 8)
- HOXC8 (homeobox C8)
- DICER1 (dicer 1, ribonuclease III)
- TCAF1 (TRPM8 channel associated factor 1)
- RPL30 (ribosomal protein L30)
- GSK3B (glycogen synthase kinase 3 beta)
- PNPO (pyridoxamine 5'-phosphate oxidase)
- GALNT7 (polypeptide N-acetylgalactosaminyltransferase 7)
- FBXO41 (F-box protein 41)
- SLC67A2 (solute carrier family 67 member 2)
- ZIC2 (Zic family zinc finger 2)
- CHCHD1 (coiled-coil-helix-coiled-coil-helix domain containing 1)
- SMAD3 (SMAD family member 3)

microRNA: hsa-miR-657
